Organism: Homo sapiens
Source: DisGeNET, curated associations
Class: Acquired Abnormality

Associated genes (37):
- CRYGD (crystallin gamma D): score 0.70; CTD, GENOMICS_ENGLAND; 2 papers
- MIP (major intrinsic protein of lens fiber): score 0.70; CTD, GENOMICS_ENGLAND; 1 papers
- CRYAA (crystallin alpha A): score 0.50; CTD; 1 papers
- CRYAB (crystallin alpha B): score 0.50; CTD; 1 papers
- GALK1 (galactokinase 1): score 0.50; CTD; 1 papers
- GJA8 (gap junction protein alpha 8): score 0.50; CTD; 1 papers
- PITX3 (paired like homeodomain 3): score 0.50; CTD; 2 papers
- CRYGS (crystallin gamma S): score 0.48; CTD; 1 papers
- CRYGC (crystallin gamma C): score 0.46; CTD; 2 papers
- PAX6 (paired box 6): score 0.46; CTD; 1 papers
- CRYBB1 (crystallin beta B1): score 0.45; CTD; 1 papers
- SLC4A4 (solute carrier family 4 member 4): score 0.44; CTD; 1 papers
- GALT (galactose-1-phosphate uridylyltransferase): score 0.42; GENOMICS_ENGLAND; 1 papers
- LIM2 (lens intrinsic membrane protein 2): score 0.42; CTD; 1 papers
- COL2A1 (collagen type II alpha 1 chain): score 0.41; CTD; 1 papers
- TDRD7 (tudor domain containing 7): score 0.41; CTD; 1 papers
- CPAMD8 (C3 and PZP like alpha-2-macroglobulin domain containing 8): score 0.41; GENOMICS_ENGLAND; 1 papers
- AKR1B1 (aldo-keto reductase family 1 member B): score 0.40; CTD; 4 papers
- DHCR7 (7-dehydrocholesterol reductase): score 0.40; GENOMICS_ENGLAND; 1 papers
- ERCC6 (ERCC excision repair 6, chromatin remodeling factor): score 0.40; CTD; 1 papers
- HSF4 (heat shock transcription factor 4): score 0.40; GENOMICS_ENGLAND; 0 papers
- SC5D (sterol-C5-desaturase): score 0.40; GENOMICS_ENGLAND; 1 papers
- SLC2A1 (solute carrier family 2 member 1): score 0.40; GENOMICS_ENGLAND; 1 papers
- SLC33A1 (solute carrier family 33 member 1): score 0.40; CTD; 1 papers
- COL18A1 (collagen type XVIII alpha 1 chain): score 0.40; GENOMICS_ENGLAND; 0 papers
- BFSP2 (beaded filament structural protein 2): score 0.39; GENOMICS_ENGLAND; 0 papers
- MYH9 (myosin heavy chain 9): score 0.35; GENOMICS_ENGLAND; 1 papers
- VIM (vimentin): score 0.33; CTD; 1 papers
- PITX2 (paired like homeodomain 2): score 0.31; GENOMICS_ENGLAND; 0 papers
- INTS1 (integrator complex subunit 1): score 0.31; GENOMICS_ENGLAND; 1 papers
- ALDH3A1 (aldehyde dehydrogenase 3 family member A1): score 0.30; CTD; 1 papers
- ATM (ATM serine/threonine kinase): score 0.30; CTD; 1 papers
- ATP2B1 (ATPase plasma membrane Ca2+ transporting 1): score 0.30; CTD; 1 papers
- PISD (phosphatidylserine decarboxylase): score 0.30; GENOMICS_ENGLAND; 1 papers
- TKFC (triokinase and FMN cyclase): score 0.30; GENOMICS_ENGLAND; 1 papers
- NDRG2 (NDRG family member 2): score 0.30; CTD; 1 papers
- MIR221 (microRNA 221): score 0.30; CTD; 1 papers

Disease: Cataract
UMLS: C0086543
